Organism: Homo sapiens
Source: ChEA3 tissue library, circulatory
Content: genes co-expressed with the factor in samples of this tissue

Co-expressed genes (300):
CCDC122, CFAP69, ZNF37A, ZSCAN30, CYP46A1, ZNF471, TEX9, ZNF480, CAPS2, STK3, CLN5, NXNL2, AC024560.3, ZNF280D, FGF13, DDHD1, TRAPPC3L, ATP10B, RPAP2, NOPCHAP1, ZNF44, SHPRH, CCDC144BP, LECT2, MAGI2,
KANSL1L, TPH2, ZNF233, EFHC1, POTEC, PUS7L, RP11-749H20.3, AP002962.1, INTU, EFCAB6, STK33, RDH16, POU5F2, ZNF441, HTN1, TMEM45A, BLOC1S6, SZT2, CCDC171, NEDD4, PCDHA4, EPPIN, SPATA6L, ZNF670-ZNF695, BMS1P1,
ZNF529, NUDT16L2P, CCDC169, ORC4, ABO, PPM1A, ZDHHC15, CDKL5, ASB4, FAM228B, CCDC144A, TMC2, ZNF154, FAM47E, MTRFR, MKLN1, POLR1HASP, CCDC148, KPNA5, MIPOL1, ACSM2A, ATP9B, IGFL4, ANKLE1, CCDC30,
FRK, MBD5, GALR1, DELEC1, TIGD1, AP3B2, CCDC125, KCNV1, SCART1, KIAA1328, TAC4, WDPCP, SNX13, FTO, TBC1D32, ADAM32, SPEF2, PTGR2, ZDHHC17, PGBD2, ODF2L, PURA, EFCAB13, SSBP2, ZC3H11D,
UBN2, DPY19L2P2, SHISA9, USP45, ADH4, BCLAF3, UTS2B, MUC20, RUFY3, ERVW-1, SPTLC3, RP11-9J18.1, LASP1NB, SPATA6, OLA1P3, KIAA2012, RP11-646I6.3, UNC80, ABCC9, OPHN1, DYNAP, ZNF264, AKR1B15, TMEM212, FER,
KCNT2, CTD-2554C21.2, C4BPB, XRCC2, CYSLTR1, GRIA1, DIP2C-AS1, FCRL5, CHP2, PLEKHA5, PPIP5K2, RP11-504P24.3, VNN3P, SHC4, CYB5R4, LHFPL5, SOX5, LINC02898, RP11-453N18.1, FSIP2, PTAR1, NFX1, GOLGA2P5, TBC1D8B, ZNF91,
CYP4F11, KIAA0825, TEX35, MORC4, TTC34, ZNF445, ZNF347, FAM241A, RP11-33B1.1, GPR155, KLF8, ZNF638, RASEF, HIPK3, RP11-455G16.1, RGMA, KMT2C, PCCA, ZNF37BP, AL023806.1, MYSM1, LRRTM2, PARP15, HLA-L, USP33,
HELB, MTO1, SERPINA10, ASTN2, AGO3, EYS, CHD9, APOL4, RNPC3, TET1, CARINH, USF3, MYO9A, ZBTB44, GAS7, FBXO15, GK5, REV3L, CECR7, MLYCD, ZBTB37, UGT1A7, LNPEP, GADL1, NF1,
CYB5R5, TPRXL, ZNF141, SRD5A1, ZNF506, FBXO25, RP11-47I22.4, EBF1, NHLRC2, AC008072.1, RCOR3, ZNF814, TMEM182, ZNF283, SMAD2, RP11-124L9.2, FBXL4, NUFIP2, ZNF546, SFT2D2, PHC3, GABPB2, ARID2, ATAD2B, WHAMMP2,
CFL1P1, N4BP2L2, ARHGAP5, NPAP1, TDRD3, ZNF439, RP11-536C10.3, B3GAT1, FAR2P2, CPLANE1, ZMYM6, KLRD1, POLK, LCLAT1, RP11-1023L17.1, B4GALNT2, BAZ2B, ZNF680, TMEM229B, ACSS3, KCNJ13, ZNF470, RP11-153M7.3, MON2, ZNF736,
ADAMTSL3, GUCY1A2, SLC35A3, GPATCH2L, SYT15, CCDC66, FAM135A, ARID1B, ASH1L, ZNF562, HEYL, PPP5D1P, ZNF429, ACOT11, ZEB2, CFLAR, RP5-1021I20.4, INPP4B, TAOK1, RP11-484L7.2, RABGAP1L, CD180, TBL1XR1, HECTD2, RORA,
MGAT4C, C8orf34, ZNF780A, TUBE1, ANKRD10, MPPED2, ANKRD36BP2, ANKRD20A19P, ELF2, SMG1, PATE4, ACSBG1, ZNF791, PGM5P2, INO80D, SPARCL1, DYRK2, BRWD1, SYN3, CCDC83, LPP, IQCF3, CLOCK, L2HGDH, ZNF655

Transcription factor: PRDM5 (PR/SET domain 5)
